Disease: Chronic infection with HIV
Species: Homo sapiens
Database: DisGeNET, all sources
UMLS: C0853112
Class: Disease or Syndrome

Score below 0.1, mostly text-mined (48):
IFNA1 IFNA13 AGRP IFN1@ CXCL10 ITIH4 TNF CXCR4 CDR3 ARTN ACOT1 FAS FASLG CD9 CD28 CD40LG CDKN2A CCR5 CSF2 FCGR1A FCGR1BP FCGR3A FOXO3 HLA-C HP
IFNA2 IFNA16 IFNA17 IFNG IL7R IL18 LAG3 LY6E SERPINE1 PDCD1 TNFSF10 CXCL13 TMED2 TPPP CHP1 RTEL1 SLAMF7 ERVK-6 NLRP3 NRSN1 CIMT ERVK-32 H3P19
